Myc (part 2 of 3)
Drosophila melanogaster, GTRD 18.06

Method: at least one ChIP-seq meta-cluster of the factor in the promoter, -1000 to +100 bp from the transcription start site

Bound genes, continued:
Col4a1, bys, Ent1, NELF-B, SCaMC, Dsor1, CG15561, asRNA:CR45396, asRNA:CR45126, dia, CG6937, Ccdc114, Ant2, CG9951, tRNA:Ser-TGA-1-1, ArfGAP1, lncRNA:CR44056, FBgn0259705, ebi, ais, CG11980, CG30033, egr, CG4301, sncRNA:CR43701,
asRNA:CR45135, CG14903, CG14160, CG7255, l(3)04053, mir-4972, lncRNA:CR45531, tRNA:Ile-AAT-2-1Psi, CG3505, Zn72D, CG34457, Vps26, Tmem18, crm, Cht8, CG33225, CG8289, CG30291, crok, CG2915, Noa36, CG3184, COX7B, TAF1B, CG11110,
mRpS10, Sil1, dah, brun, O-fut2, l(3)73Ah, fipi, mRpS22, lncRNA:CR45478, ND-42, Brd8, CG14196, asRNA:CR44368, mago, phr, Surf6, Txl, Scr, CG46316, beat-Vc, Klp64D, Nnp-1, EloA, CG10866, abs,
CG33635, CG14803, CG8679, T48, lncRNA:CR45311, Tmem43, CG14088, pbl, snoRNA:Psi28S-2566, CG32344, CG7194, CG12848, Suv3, CG6685, HGTX, snoRNA:SC35-a, S6k, lncRNA:CR45530, CG6345, snoRNA:Me28S-A774b, CG13014, CG7139, CG30467, LysX, Bka,
mus81, CG5906, spd-2, FBgn0266526, Cp110, Prim2, c11.1, wcd, CG34150, sced, Mulk, toc, CG2991, SdhB, Ak6, Tcs1, CG33792, CG10694, Evi5, IFT43, lncRNA:CR44551, Uqcc1, tRNA:Val-CAC-2-2, bocks, CG5104,
snoRNA:Psi18S-525k, lncRNA:CR43418, Slik, Ipk1, lncRNA:CR45973, Sps1, RpL32, HDAC6, Rop, EMC2B, CG11123, ftz-f1, ome, Bin1, CG10055, Tre1, CG3038, CG6650, Actbeta, CG42699, Trpm, Syx4, Spn42Da, lncRNA:CR44306, snoRNA:U3:54Ab,
CG17124, Cyp309a1, Hs2st, CG32407, mir-1000, Raf, Vta1, su(Hw), Tsen34, Phf5a, CG3309, CG10098, RyR, mRpL2, bol, sll, CG7044, tara, Wnt5, r, Spn42De, YL-1, Rgk1, asRNA:CR45835, Tti1,
CG42685, CG4611, CG6724, CG10340, CG2065, CG17928, Pex19, Rai1, mir-4918, Top2, e(y)2b, CG1896, oc, RNaseZ, Cpes, CG30156, CG2816, lncRNA:CR45196, Nct, Srrm234, CG11590, CG9114, CG4914, Pif1A, RYBP,
CG1927, CG7565, Nap1, CG1792, AhcyL2, CG3281, CG9018, Muc96D, CG1889, TTLL4A, Rpn13, Drat, lncRNA:CR45183, Gr64a, tRNA:Asn-GTT-1-4, LysS, wor, PolI, CG13288, CG32195, DIP-iota, CG13252, asRNA:CR44267, Ntan1, CG15209,
vnd, CG6299, lncRNA:CR31840, Top3alpha, Gcn5, RhoGAP93B, CG31957, Mpcp2, lncRNA:CR46217, mir-252, Ppox, Hmbs, CG13312, AnxB9, knk, mtm, ref(2)P, jb, Uev1A, HLH54F, tRNA:Val-TAC-1-1, TTLL1A, CG3626, SNRPG, Lamtor3,
PolH, CG32262, lncRNA:CR44178, CG31928, Trf4-2, Tif-IA, lncRNA:CR43715, snRNA:U1:82Eb, lncRNA:CR45640, CG34210, mnd, mei-W68, Prp8, Ttd14, DnaJ-60, CG44085, CG17019, pre-mod(mdg4)-J, lncRNA:CR45610, Trp1, EMC1, Zaf1, Pvf2, Fancl, CG43342,
BOD1, CG3880, beta-Man, CG16957, Hex-A, EloC, CG10669, fj, CG30487, lncRNA:CR44410, spict, Dh44-R2, MED30, Anp, lncRNA:CR32027, Ent2, Mlc-c, Ubc2, CG13409, CG30203, Atg18b, CG2614, CG10011, CG5828, FBgn0262511,
CG12896, CG12909, Mdr49, MtnD, l(2)k09848, Arf1, RpS25, Tspo, Ppcdc, Polr1F, grh, asRNA:CR46195, lncRNA:CR44208, CG17202, Cdk9, CG11113, Mkk4, tth, CG7483, cal1, Vps24, CG5292, dally, Neto, MFS3,
Pkc53E, snoRNA:Psi28S-3327a, tRNA:Gln-CTG-2-3, CG5746, ThrRS, Gad1, CG34290, YME1L, Mcr, tRNA:Asn-GTT-1-5, CR33318, mRpS17, CG34277, CG7378, Asph, CG15611, CG8292, RfC38, JMJD6, GstE3, lncRNA:CR45937, CG7600, CG34289, Polr2K, LanA,
Uba2, tRNA:Lys-CTT-1-5, MED19, CG9302, CG5160, tRNA:Asp-GTC-1-6, Kebab, CG32983, CG3448, Kdm5, lncRNA:CR44731, cutlet, antr, fz4, tRNA:Met-CAT-1-1, Csp, CG31735, Sec3, CG32277, sli, aurA, CG5592, ttm50, CG16721, lncRNA:CR44562,
Isha, CG13029, lncRNA:CR45997, Pdp1, CG17378, Adck5, Ythdf, CG34435, Arl8, eIF4H1, CG14331, Kdsr, lncRNA:CR45677, CG13917, CG12511, AP-2sigma, CG42729, SiaT, bab2, Tob, KP78a, garz, CG4476, Lim1, chico,
noc, Art1, asRNA:CR43723, Rpt6, CG5174, dmpd, HnRNP-K, Spase22-23, Ddc, snoRNA:Me28S-G980, wry, CG33107, CG9795, dock, CG31100, FBgn0014002, CG33062, tRNA:Tyr-GTA-1-7, CG42263, rumi, Mhc, CG13627, CG34116, CG7453, tey,
CG9945, CG13192, CG8944, Desat1, CG6511, fus, CG31751, asRNA:CR45868, CG7800, CG7714, Sirt2, TTLL3A, kat80, lncRNA:CR45340, CG43935, Dek, Pif1B, Npc1a, Rnp4F, MBD-like, plu, ush, plx, Mlf, lncRNA:CR45010,
Polr2D, TP53INP, tRNA:Arg-TCT-1-1, CG30096, asRNA:CR43767, kirre, CG1545, CG34288, CG12099, sowi, Naa80, CG3270, puf, lncRNA:CR45321, CG5853, Kr-h1, Rpp20, CG32576, lncRNA:CR43700, Hsp27, CG5543, Zmynd8, cora, snoRNA:Psi28S-1135a, lncRNA:CR42657,
CG16753, Itgbn, CG5532, muskelin, lncRNA:CR46035, RpL19, CG8243, nero, Zpr1, Trf2, GstT1, Pnn, CG16820, for, Tsp42El, Dp, Mdh2, lncRNA:CR44714, Abcd3, sip2, CG14341, Cul4, Apl, CG33017, lncRNA:CR43881,
v, CG42784, Arp1, Fas3, ksh, shop, CG7530, CG4174, Orct, Csl4, CG11537, lncRNA:CR44581, RpL11, nenya, homer, CG31823, CG12016, CG42497, cdm, Set, FBgn0267727, Cnb, pyx, CG14207, Cyp304a1,
CG31141, CG42753, CG31381, CG4098, CG14244, LeuRS-m, tRNA:Lys-CTT-1-1, CG32708, Ptp4E, CG34133, CG17752, Mes2, RhoGDI, snoRNA:MeU6-A47, Dab, jtb, CG5359, D12, CCHa2, CG17544, FBgn0027885, Gbeta76C, Rnb, Vajk1, Rab32,
CycD, wcy, tex, ScsbetaA, tub, CG13185, inaF-D, mir-3643, CG42336, lncRNA:CRG, Cul3, Ptth, mir-4957, mAcon2, Ak2, Ten-m, pigs, asf1, MsrA, CG13331, Ravus, CG10444, Mef2, CG2217, PDZ-GEF,
dmt, Spag1, EMC7, CG15475, CG10562, Sec10, CG43345, tRNA:Asp-GTC-1-3, CG14982, egg, Sin1, Ptp61F, CG15642, RAF2, FBgn0029899, dgo, CG5026, MESR3, CG32700, CG33155, CG45086, conv, dome, Adgf-A, mRpL9,
CG17191, lncRNA:CR45018, BEAF-32, tRNA:Thr-AGT-3-1Psi, LSm1, DAAM, jigr1, NtR, CG32269, CG12093, CG32440, CG14269, blot, peng, lncRNA:CR46212, kek6, mRpS9, rdgA, mir-994, GstE2, Flo2, Rm62, lncRNA:CR42719, Brr2, CG31496,
lncRNA:CR43414, lncRNA:CR44719, CG17162, Dera, CG30100, asRNA:CR42547, Nrg, Asx, CG31493, CG13999, Nep5, CG30050, Cyp4d1, Mpc1, RpS13, snoRNA:Psi18S-1820, RhoGAP19D, mdu, CG32813, HEATR2, CG31122, snoRNA:hts-a, und, mRpS11, asRNA:CR44358,
CG11617, CG13484, Mst98Cb, CG3902, His-Psi:CR31614, Tapdelta, lncRNA:CR45322, Tango6, DCP2, HIP-R, cni, tRNA:Met-CAT-2-1, beta4GalNAcTB, betaNACtes6, Der-2, CG12480, snRNA:U6:96Ac, a6, CG11788, Naa15-16, bs, Tsr1, CG32206, Syt12, eIF4H2,
CG17002, CG30325, lncRNA:CR45627, yuri, CHKov1, CG7272, Prx3, fax, rux, SdhBL, lncRNA:CR43911, lawc, Smox, smash, mir-4970, CenG1A, mRpL13, CG5854, scaf6, eEF1alpha1, sty, snoRNA:Psi28S-1153, CG12576, Oxp, sncRNA:649,
CG8578, Dip-B, CG9775, fzr, CG6695, Nna1, CG1227, nrv2, CG15742, Nepl4, tRNA:Val-CAC-2-3, Got1, uncNacbeta, Phax, lncRNA:CR45352, Snp, CG6983, Larp7, CG6689, rpk, RhoGAPp190, wg, Stip1, Syn2, iPLA2-VIA,
HDAC4, tRNA:Phe-GAA-1-4, sicily, Nup54, CG7252, sr, CG32213, Ublcp1, coro, CG18011, CG30389, CASK, PheRS-m, CG45060, Cka, Usp30, brat, IP3K1, CG8195, Septin2, 14-3-3epsilon, CG17078, CG12301, dbr, CG34310,
CG9547, lncRNA:CR45054, tRNA:Leu-CAG-1-1, hdm, Ifrd1, mRpL16, CG8677, ClC-c, Rh5, asRNA:CR44021, wrd, P5cr, cg, rig, stc, CG13175, CG8531, Spase12, wnd, CG12674, CG18809, l(1)G0020, CG5781, CG12560, FBgn0033075,
CG13332, Hmr, MRP, CG11741, Ctr9, CG9849, CG1368, Lpin, snoRNA:Me28S-U2134b, CG13937, lncRNA:CR45433, Agpat3, CG33099, CG14100, Ype, CG34221, DPCoAC, asRNA:CR44390, Mettl3, lncRNA:CR44590, dpr20, Sec61gamma, Ets96B, CG3430, CG1275,
CG32107, ear, Got2, CG43348, HtrA2, NTPase, sm, CG15754, Ric, CG18170, tio, wdp, kermit, Tgi, Lam, RpS19b, COX8, CG3702, aPKC, CG10177, CG8927, CG17159, CG18476, CG6974, CG15445,
CG4768, pinta, Or33b, Cerk, CG9920, mIF2, CG32767, Cont, Rbcn-3B, CG11807, Buffy, Naa60, scaRNA:MeU5-C46, mRpL4, CG1607, lncRNA:CR43604, Gfat2, BI-1, SuUR, spz, rtv, Ir64a, lncRNA:CR43387, Tep1, Syx1A,
Grl62b, Hsp23, baz, Osi21, RpL8, CG45002, Cyp6a16, Bet5, Sec24AB, CG14104, CG13949, Chc, gce, CG2841, CG9483, pins, CG43737, CCT1, CG16956, CG34293, htt, CG11052, Nepl16, QC, Idh3a,
eIF3i, lncRNA:CR45400, RYa-R, Hr38, Lamtor5, Taf13, CG30089, be, CG42450, CG14085, sti, CG15435, DUBAI, CtsF, CG5681, CG45092, mldr, qkr54B, CG32073, alphaTub84B, Pka-C1, moody, E(z), snoRNA:Psi28S-291, CG10513,
sbb, sut1, sni, CG12112, ssh, upSET, mub, RpL28, asRNA:CR45016, DptB, CG43845, Vml, CG12121, CG3632, ben, yrt, Galphaf, GLaz, Sox15, CG32679, hop, CG7332, CG42264, cu, CG6094,
PolZ2, elgi, eIF1, CG9449, pk, prel, mip120, out, neur, Ak1, CG34376, CG10341, CR42875, CSN7, RpS5a, Unc50, Gclm, asRNA:CR45466, Shab, ths, Tailor, asRNA:CR44192, Sptz, CG9706, CG34345,
Cenp-C, DCTN6-p27, Eip63F-1, asRNA:CR43467, ReepB, CG17574, CG4520, CG32379, CG5323, sra, CG4080, twe, Fbxl4, CG42688, CG17343, CG33307, CG42740, slow, Pglym78, ras, CG3894, CIA30, lncRNA:CR45325, RpS28b, EMRE,
FBgn0037636, CG11396, FBgn0086047, hoka, CG5149, CG11825, CG34163, Tcs6, snoRNA:Psi18S-1347a, CG14270, CG4866, cpa, CG9346, capu, CG15814, lncRNA:CR45364, CG2246, lncRNA:CR45201, sd, CG5715, Efr, Ir48c, CG11902, aos, ldd,
tRNA:Gly-TCC-2-1, sesB, dor, Glg1, Plp, Boh2, Iml1, CG8366, asRNA:CR44124, Cen, Su(var)3-3, asRNA:CR45160, RpS2, Miro, Ythdc1, E(spl)m3-HLH, CG4069, Drsl4, snoRNA:Psi28S-2626, Tsp42Ee, CG32856, NC2alpha, CG6867, Nak, Strip,
CG4650, CG8478, vir-1, ND-B8, CG42516, Sumo, CG4610, scrt, tRNA:Gly-GCC-1-13, Rel, Zdhhc8, SmD2, CG13689, Tm1, CG1542, pre-mod(mdg4)-Y, tRNA:Tyr-GTA-1-8, Vha36-1, Elo68beta, eIF3a, heca, lncRNA:CR44727, CG4612, Atg16, CG10939,
TfIIS, CG6470, CG34033, Nf-YC, HmgZ, CG13970, Mov10, mthl10, caup, exd, CG33143, dre4, CG12698, boi, Hsc70-4, MED8, Cdc37, Fhos, Ir94a, betaTub56D, goe, Atx-1, EMC8-9, CrebA, Gnptab,
CG17570, tRNA:Ile-AAT-1-7, CG43795, BTBD9, mir-966, Nep4, CG18335, Dnz1, Dh44, snoRNA:gcl-a, Osi6, Tig, asRNA:CR44989, eve, lncRNA:CR34044, Mo25, CG30496, UQCR-6.4L, Nsf2, CG13123, CG43993, sxc, Hel25E, lin-52, mRpS28,
CG13998, Prosbeta7, FBgn0266441, CG43796, CG46321, kni, AIMP3, Wbp2, sub, Tmtc3, Polr1D, UBL3, tRNA:Leu-CAA-2-2, qm, CG8929, Uba1, SCCRO3, CG15375, CG14043, lncRNA:TS27, Mp, LysB, CG6661, CG32462, Uhg4,
CG5618, Ugt50B3, CG13086, CG7156, ash2, CG15739, CG42579, vig, Pgant6, FBgn0265190, CG14074, SLO2, CG34001, CG13928, CG33673, Su(H), CG30484, Lsd-2, mir-2501, CG5726, Dcps, Alp11, Ipo9, gukh, CG11298,
Sam-S, eRF1, Cyp6a22, CG12259, lncRNA:CR44759, CG33770, Jon65Ai, ecd, XRCC1, lncRNA:CR44809, CG42271, Sox102F, Pp1-87B, EndoGI, waw, asRNA:CR44062, RhoU, Regnase-1, CG6321, hrm, VhaM9.7-b, LpR2, Cdc42, FBgn0263740, dco,
mms4, Sap-r, Polr1C, plum, CG9168, Sbf, Frl, HLH4C, Smyd3, CG11470, tomboy40, CG17739, CG33928, eEF1delta, CtsL4, S-Lap2, Papss, AP-1mu, Eo, Wnk, Kots, CG8272, CG9801, CG18213, Elp1,
Cyp4g15, Polr3F, FBgn0082953, Galt, lncRNA:CR43945, CG4459, CG31388, pain, CG3777, Rnf146, tai, mir-4949, CG13579, rnh1, Lfg, Sh3beta, HUWE1, asRNA:CR44375, grp, CG32986, MED6, ZnT41F, Amph, CG12768, RhoGEF4,
CG42360, CG17490, Grx3, snoRNA:Me18S-C1096, COX5B, sigmar, CG7841, Art3, Trissin, btd, CG14985, conu, CG42381, CG7142, CG31051, Dph3, TfIIA-L, CG2701, asRNA:CR42742, tRNA:Trp-CCA-2-3, CadN2, FBgn0040237, CG15208, Usp12-46, CG9406,
Ssu72, CG8547, Fili, row, Pof, Rtf1, CG3587, CG18747, CG10809, Itpr, SAK, Hibch, D2hgdh, Mur2B, E(Pc), peb, Ostgamma, pit, CG13728, Bap170, lncRNA:CR45502, Polr3K, pico, Hs3st-B, CG13373,
CG30491, CG12702, SPoCk, CG17068, Mur11Da, ImpE3, CG8230, Mvd, Cyfip, dod, lncRNA:CR46061, RabX2, Claspin, CG42649, lncRNA:CR44830, CG9257, koi, Orp8, Pomp, bora, RpS23, CG17746, Sec15, CG7914, Cipc,
Sec23, CG10332, Tret1-2, armi, rdx, TfIIB, CSN4, CG14770, Syx5, nonC, CG4975, Pif1, SsRbeta, CG10931, Slu7, NitFhit, CG8516, RpL18A, FBgn0050497, CG7564, CG18178, pre-mod(mdg4)-T, Vps16A, rho, snoRNA:Psi18S-176,
puc, snoRNA:Or-CD8, CG2656, ACOX1, Tes, Fam92, ck, CG6621, Ggamma1, Nubp2, SC35, CG34231, tRNA:iMet-CAT-1-1, RanGAP, opa, Hr78, CG3906, lace, His4:CG31611, gb, asRNA:CR31429, CycH, alphaSnap, tRNA:Arg-TCG-2-2, CG5815,
Ance, mir-929, bbx, Ykt6, Doc3, CG13954, CG13001, AP-1-2beta, M1BP, lncRNA:CR45980, Pex11c, CG10962, Rtnl1, snoRNA:Me28S-A1666a, CG6847, flr, fand, C15, snoRNA:Psi28S-2442a, Pp1alpha-96A, Balat, Syx7, Cbp80, Cisd2, Kdm4B,
CG8837, CG7214, Mocs2B, CG4907, vap, CG33229, IleRS, FBgn0261353, Ace, Uba4, CG5342, barr, beat-Ia, lncRNA:CR43718, slim, CG34244, CG32500, Cpsf100, Nsun2, senju, CG14683, CG31288, Rilpl, lncRNA:CR45639, lncRNA:CR44805,
CR15345, CG31522, Ctf4, Trpgamma, Su(var)2-10, Dnaaf6, Ugt316A1, CCT7, CG10903, Apt1, Hacd2, CG5180, CG2162, CG33632, mRF1, CG7071, mir-979, LBR, CanB2, Tmhs, Prp40, PIG-Wb, TRAM, CG7017, PpD3,
asRNA:CR44291, fidipidine, ova, Nup44A, TwdlW, CtsL3, salm, myo, HemK1, Tgt, Synj, Pfas, okr, lncRNA:CR45282, bru3, Vha16-1, Edg84A, FoxK, CG5235, CG18528, CG42307, lncRNA:CR43436, drosha, CG14273, COX6AL2,
NO66, CG2310, His3.3B, CG17065, lncRNA:CR45684, lncRNA:CR44679, Pepck1, JhI-21, CG1602, Phf7, CG13760, Hsp22, lncRNA:CR45217, Dsp1, Kyat, CG4267, Ptip, pita, lncRNA:CR45118, betaCOP, asRNA:CR45152, CG32579, D, PGAP1, twit,
Gmer, CG43155, cv-c, ND-B22, CG10631, Rrp4, pea, Top1, GstD2, CG42324, Pax, Pcif1, Pgk, Spx, fal, Sfp78E, Dph1, GstD9, CG4269, CG2059, Coq5, Psa, CG4294, RhoGAP1A, CG4968,
CG34190, MFS16, CG43124, lncRNA:CR45221, Fcp3C, cn, CG31516, thw, FBgn0022772, CG33177, sqh, AlaRS-m, Pdss2, CG6287, idc, lncRNA:CR45588, fng, CG13124, sofe, CG12531, CG5339, Den1, pre-mod(mdg4)-G, lncRNA:CR44794, MED9,
botv, CG13358, Sec13, CG6005, uzip, ifc, step, Rrp47, asRNA:CR45960, Mkp3, CG9010, CG32695, asRNA:CR46145, CG31626, asRNA:CR45142, mRpL33, Cyp6w1, Hcs, Rhp, CG8671, upd2, CG34417, CG3534, mad2, CG16779,
CG3500, Acsx1R, CG30082, CG10171, Rac1, PTP-ER, MED21, Boot, lncRNA:CR45880, CG14621, RpL27, CG3104, mir-2493, tRNA:Asn-GTT-1-2, CG10376, tRNA:Gln-TTG-1-2, cyst, tRNA:Asn-GTT-1-3, CG7991, CG6418, pn, Idgf2, CG13896, CG40228, PolD1,
Tom70, AsnS, Antp, Rh3, CG6656, CG17230, lncRNA:CR44441, CG16952, CG42237, CG4998, ex, CG7149, CG13445, SLIRP2, Dpit47, hyd, NK7.1, Ugt36F1, GlcAT-P, mir-308, daed, lncRNA:CR44754, Ran, CG4619, IntS11,
tRNA:Leu-AAG-1-1, CG12541, mir-1012, mbl, NaCP60E, Ptx1, CG4707, CG6497, ana1, Pino, Mondo, BCL7-like, CG15877, CR44079, Corp, CycG, asRNA:CR46109, snoRNA:Psi28S-2444, lncRNA:CR44813, Trc8, lncRNA:CR45297, CG32278, RpS7, RN-tre, Mapmodulin,
CG8191, Creld, asRNA:CR44969, lncRNA:CR44480, Fem-1, ave, FBgn0261014, ND-39, CG9646, CG13532, mir-ban, crn, FBgn0036998, mxc, neb, CG15706, CG6923, Naa20A, RalGPS, CG12547, nocte, lncRNA:CR46202, CG15715, CG16865, CG6891,
CG42747, CG9231, CG13018, CG33932, hng1, CG12795, Tpr2, Usp16-45, CG14780, Gr59b, lncRNA:CR43644, CG9117, l(1)G0320, achi, GluProRS, CG12535, Oseg1, lncRNA:CR45956, CG8204, FBgn0261381, CG32982, DCTN4-p62, CG43897, Atg2, CG32243,
BORCS5, RpL37A, CG4741, Slc45-1, FBgn0265625, CG7849, TTLL15, CG6984, CG17260, nop5, Spn42Db, CHES-1-like, bcd, BckdhA, CG9344, snoRNA:Psi18S-301, CG2124, Mppe, mei-9, Dora, Gmppb, CG5973, CG1737, CG3494, CG46309,
tRNA:Ile-AAT-1-5, msl-2, Apc, Sec8, Oatp58Dc, rdhB, Best1, Ctl2, AP-2alpha, mir-8, CG3356, CG15784, nolo, CG15891, Ugt37D1, Jhbp16, en, GstT3, CG7878, Coa8, ZIPIC, Prosbeta1, lncRNA:CR45954, Uch-L5, Rh4,
vilya, stl, CG3719, Fibp, lncRNA:CR45274, mir-3641, Son, Nle, CG11438, Diap2, atl, CG8461, Cdlc2, Ipp, CG34228, mTTF, Tmep, CG3328, CG10738, Ir47b, Nhe3, Ide, CG30383, Tfb4, FBgn0052226,
Spt20, CG4020, AGO3, CG15747, AQP, alphaKap4, CG1738, Rbf, Sirt6, CG31368, Mekk1, CG30122, Rheb, Rlb1, by, PIG-C, CG13216, lncRNA:CR45277, Ku80, CG13955, CG34199, fz2, cathD, snoRNA:Or-aca5, TAF1C-like,
Or49a, Srg3, rogdi, CG42371, CG32365, Acbp2, CG15914, CG13494, eIF3g1, CG30485, Scox, CG1492, CG2972, kappaTry, CG12567, CG11398, CG9902, FBgn0035707, l(2)k09022, CG5757, lbe, Pp2A-29B, CG13605, Cdk12, CG3640,
Spt7, enc, CG12384, ro, ppk24, PIG-Q, CG9328, Mayo, Polr3G, PGRP-LF, VhaM9.7-a, Dys, papi, trbl, MrgBP, Max, Atac3, Wdr62, mRNA-cap, lncRNA:CR44974, CG6479, dikar, Lamtor1, asRNA:CR45481, CG13996,
Sec20, CG31125, mbm, CG33791, Ada3, shv, pippin, CalpB, CG1571, CG43191, CG2211, bel, Dd, asRNA:CR46093, CG11125, NdufV3, CG5597, pon, CG3748, FBgn0038421, AstC, Naa30A, Lamp1, nanos, CG10435,
lncRNA:CR45519, mir-4963, lncRNA:CR43900, CG3407, Ac76E, RanBP3, asRNA:CR45485, lncRNA:CR45823, Abca3, lncRNA:CR44994, snRNA:LU, asRNA:CR43463, prtp, CG30020, CD98hc, Dlic, CG33775, CG42714, Src64B, ATPsynCF6, CG31373, TyrRS-m, Fkbp59, CG7432, lncRNA:CR44379,
Cirl, Mgat3, lncRNA:CR42794, Mvl, Scsalpha1, CCT2, tzn, snoRNA:Psi28S-1175b, D19B, sncRNA:254, CG13850, Reck, spi, Rpn1, CG8206, CG31229, cpx, CG10799, CG31098, mTerf5, CG6959, CG12010, east, Tak1, elB,
Kank, lncRNA:CR44589, lncRNA:CR45276, mir-1008, asRNA:CR45305, tea, uri, croc, Elp3, ATP8B, Dg, abd-A, pdgy, orb2, Aldh7A1, CG12128, ncm, Hpr1, ohgt, wac, ERp60, Vsp37A, snoRNA:U49:66Da, mir-9370, CG5674,
Coq9, CG34224, CenB1A, Ktch, Oli, CG11658, link, Tdrd3, CG42535, scrib, Act5C, Cdc14, Kap-alpha3, Or92a, Trl, sei, CG1785, CG5946, sol, Clbn, CG9782, Hnf4, lncRNA:CR45472, Gyc76C, IntS1,
CG8509, GluRS-m, pros, ari-2, Mmp1, PyK, asRNA:CR44872, sp3, CG32075, CG2865, CG43068, snoRNA:291, Su(var)2-HP2, Pcl, EMC4, cerv, RpL31, REPTOR, rdgBbeta, CG8492, wun, CG3788, CG31886, CG15237, MTPAP,
B52, lncRNA:CR43423, eIF3b, TrxT, CG31915, Targ3, Idi, RecQ5, Dhc64C, mst, Cda4, FER, axo, ea, CG42232, CG32115, insc, Tep2, Mettl2, Sse, CG7950, Tgs1, CG12123, alpha-Est1, GstE12,
CG5412, Unc-76, lncRNA:CR45624, CG14259, Pdk1, CG17571, CG43732, CG13585, dsd, GstD1, Dok, Vps13, RpS20, snoRNA:Psi28S-1175a, CG30016, ssp3, tRNA:Lys-CTT-1-10, G9a, FBgn0039959, Rcd2, CG9286, UbcE2M, CG43114, CG2961, spin,
RpL24, CG18048, wkd, Act88F, CG7326, lncRNA:CR44749, ASPP, Cpr23B, CG7148, SmB, AspRS-m, Nepl6, Art8, CG4230, PIG-N, Zw10, CG15771, Zasp66, alt, CG42540, jing, OstDelta, AnxB10, tRNA:Trp-CCA-2-6, MCTS1,
CG31075, Indy, CG4364, nopo, Adk2, wech, Mtl, mats, FBgn0038035, CG12581, Hus1-like, Zir, CG6330, CG6283, mor, CG30091, PVRAP, CG7420, Chd64, Snap24, Cat, SIFa, SrpRalpha, kud, dlg1,
RunxB, tRNA:Thr-AGT-2-1, emb, CG45049, CG11149, CG9175, PolrMT, Prp16, CG8399, Btnd, tos, lncRNA:CR44733, mir-982, Cyp6a2, CG10565, Lmpt, CG1146, csw, CG18259, CG11403, l(2)09851, lncRNA:CR44865, INPP5E, Nelf-E, CG6231,
tRNA:Thr-AGT-1-6, CG11099, CG15465, Parg, CG33912, Su(var)3-7, CG15822, bun, CG5455, Hmgcr, Mcm3, bgm, asRNA:CR45195, Ctu2, scaRNA:MeU2-G25, lncRNA:CR44263, CG2202, RpL23A, tRNA:Ala-AGC-2-7, CG5510, CG6686, CG11248, p38b, bsf, Sac1,
CG1271, CG15368, krimp, Ppa, ci, tRNA:Asp-GTC-1-5, Rbp1-like, tRNA:Thr-CGT-1-3, CG11409, Rpp14b, CG13707, tRNA:Glu-TTC-1-4, lncRNA:CR43958, ATPsynG, Hmt-1, tRNA:Gln-CTG-2-2, lncRNA:CR44682, CG6294, ap, Cpn, CG10984, CG6972, tRNA:Leu-CAG-1-2, CG9837, FBgn0266452,
f-cup, pan, CG33230, CG11674, CG13868, Ssb-c31a, CG14089, Vha16-5, Rok, CG42259, Nbr, Cyp4e2, CG10184, squ, pre-mod(mdg4)-AD, CG3955, Pkg21D, Nop60B, CheB42c, mir-iab-8, kra, Xport-B, Dhc98D, Arms, hpo,
AsnRS, CG9784, Prp39, ghi, spel1, gudu, lab, Drice, Mob4, Eip63E, CG3061, Bgb, Klp10A, lz, twf, Acf, shu, lncRNA:CR45543, CG15643, lncRNA:CR44941, CG31038, Tfb1, robo1, CG44001, asRNA:CR43898,
tRNA:Lys-TTT-2-1, RpL5, CG13625, inc, asRNA:CR44179, Ehbp1, CG4951, Pgam5, CG7789, GAA1, CG9890, CG16965, CG31743, mir-4977, lft, Trx2, tRNA:Thr-AGT-1-7, barc, EDTP, CG5056, CG33263, corto, tRNA:Ile-AAT-1-8, PolQ, snoRNA:Psi28S-1180,
mir-4941, Pph13, CG16717, CG3511, tow, CG15317, lncRNA:CR45632, ND-ASHI, drd, Jheh2, lncRNA:CR45607, CG4041, Mst85C, Non2, Svil, CG46244, Osbp, Agps, asRNA:CR43629, CG2126, Mtap, lncRNA:CR46257, bi, CG13151, CG2120,
mRpS18C, AIMP1, CG34136, prage, casp, CG14230, rut, CG14223, CG15741, Paf-AHalpha, snRNA:U11, CG14221, CG10863, RhoGAP92B, Cubn2, CG15390, asRNA:CR45151, Shrm, Mat1, IntS4, Acn, fru, sick, CG42660, tHMG1,
cbt, lncRNA:CR44380, H, RpS17, RabX1, pre-mod(mdg4)-X, Adat1, Ibf2, CG12020, CG14882, CG14194, asRNA:CR44982, Chchd3, Rchy1, Ubc4, CG11127, Fbw5, COX7AL2, msps, Epp, Spn42Dc, CG14312, FBgn0053199, kug, CG30349,
eIF3k, pho, EcR, tRNA:Phe-GAA-1-8, asRNA:CR43470, RpL9, pnr, Eaf, Fbl6, CG34030, CG14641, CG11737, pre-mod(mdg4)-V, IRSp53, asRNA:CR45865, lncRNA:CR44608, Mfe2, MstProx, CG7460, Alg3, Tbh, Cyt-b5-r, Golgin245, car, Ripalpha,
CG4822, RpL40, RFeSP, ADD1, SF2, CG46306, l(1)G0196, lncRNA:CR45298, CG3156, CG10026, l(3)neo38, AP-2mu, Nup93-2, LysRS, Spc105R, CG15120, Sox21b, CG32834, pod1, lncRNA:CR46041, Spec2, Patj, CG42245, TotA, CG6763,
CG33453, Polr3H, chic, Treh, mir-2500, Pten, CG11828, Hsdl2, retn, SmydA-8, Scgbeta, tsr, CG11555, tRNA:Trp-CCA-2-2, Cpr65Ec, snRNA:U1:95Ca, Tudor-SN, vig2, lncRNA:CR44145, CG1801, CG32448, CG5535, CG12024, CG12155, mir-4944,
NijC, Gnpat, CG12075, CG13430, CG15115, asRNA:CR45121, Myo31DF, asRNA:CR45108, tRNA:Val-CAC-2-5, Egfr, Rsbp15, ox, CG3277, lncRNA:CR45004, Sirt1, Sar1, snRNA:U4:25F, Sod1, RpS3, CG11891, Optix, CG33494, Galphaq, Polr2J, lncRNA:CR44662,
CG9759, CG14764, Adar, CG32219, fwe, Paip2, pes, br, BBS1, CG2641, Chd3, CG4911, crp, lncRNA:CR43459, CG4970, Tmem131, ND-24L, CG6329, Alg12, snoRNA:Me28S-G2173, Mcm5, CG2260, alpha-Est7, sordd1, Task6,
DIP2, CG4293, Orai, shd, cype, Aldh, AP-1gamma, lva, CG30120, shg, Rrp42, CG43316, E(spl)mdelta-HLH, CG7632, CG30103, CG9917, Rpn5, Dus2, CG31705, nan, tRNA:iMet-CAT-1-5, Hml, snoRNA:Me28S-C2645a, CG4806, RpS11,
Arc1, NFAT, mir-9377, phtf, CG34408, CG13784, CR43240, CG13751, CG33922, CG4607, CG8405, kri, CG10801, Piezo, CG12679, CAH2, CG3652, snoRNA:U14:30Ea, Nmda1, hdly, meso18E, CG6833, pygo, CG8323, Bx42,
CG9967, CG1902, l(3)neo43, Tsp47F, fs(1)Yb, porin, CG4199, CG13671, SMSr, CG10089, E2f1, CG43089, Neos, vimar, Sec31, nrv1, CG11309, twr, CG3308, Trf4-1, tRNA:Asp-GTC-1-4, Tim8, Pop4, CG30466, eff,
psidin, CG8891, CkIIalpha-i3, dgrn, CG30105, Coop, Lztr1, ND-20L, CG13004, CG7025, maf-S, RpLP0, Dis3, CG11771, tay, Cow, mir-3645, Pgant1, CG1598, CG7215, CG3224, Cpr78Cb, Msh6, Gyf, TMEM216,
CG11151, Bx, CG45085, Maf1, CG15117, Nca, Inx2, scramb1, CG18735, tRNA:CR32123:Psi, CG8003, CG9776, Ugt36A1, CG6310, tRNA:Tyr-GTA-1-4, CG44385, Inx5, nwk, CG3548, CG16989, drk, CG9380, CG2694, CG17660, CG3106,
CG13096, LysE, TBC1D23, RpLP1, CG9986, tum, tty, RpS14a, fl(2)d, Muted, CG2533, AkhR, CG7985, crq, Fdh, SclB, MCU, CG8560, Nf-YA, NimC2, Mgstl, btn, CG4882, snoRNA:Me28S-G3253, tRNA:Thr-CGT-1-2,
asRNA:CR44416, lncRNA:CR44479, CG8188, CG15528, Iswi, CG12945, CG2931, CG11885, Ank2, Cyp4p1, lncRNA:CR43985, PGAP3, CG43678, CG6106, Ubr3, Syx17, asRNA:CR44374, CG8642, Akap200, ND-49L, CG9004, CG8441, CG42239, CG14629, lncRNA:CR44204,
Hgsnat, Su(z)12, PNPase, RpL15, Gapdh2, PICK1, Trmt112, CG9393, Karybeta3, Alas, Gprk2, Rae1, CG4565, CG33228, CG14857, LRP1, POLDIP2, p24-1, Tomosyn, Tim17a1, CG1750, CG6878, CG14483, Acbp1, Cdc16,
Tsp66A, Invadolysin, CG14696, JIL-1, pch2, Rpn10, CG43072, Gr8a, CG3253, Prtl99C, LSm7, mge, lncRNA:CR46023, CG12224, grau, snRNA:U2:34ABb, pum, CG3198, mRpL39, Hexo2, HSPBAP1, lncRNA:CR44556, CG15082, ND-18, CG5191,
CG32176, CG12520, CG32638, CG14500, RpL29, tx, CG1463, cv-d, CG5653, CG7512, Pgd, sqz, Rac2, tRNA:Ala-CGC-1-1, snoRNA:Or-CD11b, Rpn7, FucT6, SelG, rhi, put, CG2794, Mau2, NetA, CG11839, Fim,
snoRNA:Psi18S-1086, CG5504, CG1239, Myd88, Lap1, FBgn0015393, mei-P22, ssx, Agpat1, Pvr, CR43158, PRL-1, Srp19, SmD3, CG17652, CG4945, CheB38c, chk, tko, lncRNA:CR43801, CG11598, twi, mir-1005, lncRNA:yar, Fatp3,
Mip, CG32369, Gr5a, GatB, Graf, Smyd5, CG6729, CG42488, fok, vvl, shakB, ReepA, C1GalTA, snoRNA:Me18S-C1831, CG18128, HDAC3, CG9467, snoRNA:Me28S-U3344a, Cf2, laza, lncRNA:CR45369, mys, CG6966, nAChRbeta3, CG1824
